GO term: histone H4K20 monomethyltransferase activity
Species: Mus musculus
Database: Gene Ontology annotations
Description: Catalysis of the reaction: L-lysyl20-[histone H4] + S-adenosyl-L-methionine = H+ + N6-methyl-L-lysyl20-[histone H4] + S-adenosyl-L-homocysteine. This reaction is the addition of a methyl group to the unmethylated lysine residue at position 20 of histone H4, producing histone H4K20me.
Identifier: GO:0140944
Synonyms: histone H4K20 monomethylation; histone lysine N-monomethyltransferase activity (H4-K20 specific)
Parent terms: is a histone H4K20 methyltransferase activity
Aspect: molecular function
Evidence codes: EXP inferred from experiment; IEA electronic annotation; ISO sequence orthology; ISS sequence or structural similarity

Genes annotated directly (6):
- Setd4 (SET domain containing 4): enables, ISS; IEA; ISO
- Kmt5a (lysine methyltransferase 5A): enables, IEA; ISS; ISO
- Prdm6 (PR domain containing 6): enables, IEA
- Kmt5c (lysine methyltransferase 5C): enables, IEA; ISS; ISO
- Kmt5b (lysine methyltransferase 5B): enables, IEA; ISS; ISO
- Prdm9 (PR domain containing 9): enables, EXP PMID:24785241; IEA
